Organism: Drosophila melanogaster
Source: FlyEnrichr library GO Biological Process GeneRIF Predicted zscore
Set type: genes predicted for the term from their co-expression with genes already linked to it

Genes (10):
- aPKC (atypical protein kinase C)
- Brf (Brf RNA polymerase III subunit)
- CG3632 (uncharacterized protein)
- Csp (Cysteine string protein)
- DIP2 (DISCO Interacting Protein 2)
- disp (dispatched)
- g (garnet)
- Lis-1 (Lissencephaly-1)
- Mkk4 (MAP kinase kinase 4)
- sxc (super sex combs)

Gene list: synaptic vesicle recycling (GO:0036465)
